Phenotype: abnormal spleen primary B follicle morphology
Species: Mus musculus
Database: Mouse Genome Informatics, Mammalian Phenotype annotations of single-gene genotypes
Description: any structural anomaly of the nodules of small undifferentiated B lymphocytes and follicular dendritic cells located in the spleen white pulp
Identifier: MP:0008471
Synonyms: abnormal splenic primary B cell morphology
Parent terms: is a abnormal spleen B cell follicle morphology

Genes whose perturbation gives this phenotype (7):
- Nkx2-3 (NK2 homeobox 3): Nkx2-3<tm1Hha>/Nkx2-3<tm1Hha> PMID:10207146
- Nfkb2 (nuclear factor of kappa light polypeptide gene enhancer in B cells 2, p49/p100): Nfkb2<Lym1>/Nfkb2<Lym1> PMID:18025196
- Tnfrsf13b (tumor necrosis factor receptor superfamily, member 13b): Tnfrsf13b<tm1Vmd>/Tnfrsf13b<tm1Vmd> PMID:11429549
- Tnf (tumor necrosis factor): Tnf<tm1Gkl>/Tnf<tm1Gkl> PMID:8879212; Tnf<tm1Jods>/Tnf<tm1Jods> PMID:11672536; Tnf<tm2Jods>/Tnf<tm2Jods> PMID:11672536; 2 more
- Map3k14 (mitogen-activated protein kinase kinase kinase 14): Map3k14<aly>/Map3k14<aly> PMID:10319865
- Ifnb1 (interferon beta 1, fibroblast): Ifnb1<tm1Acgp>/Ifnb1<tm1Acgp> PMID:14597717
- Cxcr5 (C-X-C motif chemokine receptor 5): Cxcr5<tm1Lipp>/Cxcr5<tm1Lipp> PMID:8978608
